microRNA set: GO0036021 endolysosome lumen
Species: Homo sapiens
Database: miEAA, miRWalk GO mature

microRNAs (4):
- hsa-miR-27b-3p
- hsa-miR-296-3p
- hsa-miR-30a-5p
- hsa-miR-92a-3p
